Organism: Mus musculus
Source: MSigDB 2026.2.Mm, Mammalian Phenotype Ontology

Members (24):
Aim2, Camk2g, Casp4, Ddit3, Ero1a, Fas, Fos, Gsdmd, Il36g, Lgals3, Ly96, Mefv, Mmd, Muc5b, Nlrp1a, Pctp, Peli2, Pi4ka, Plekho2, Prkce, Slc29a3, Ticam1, Tlr4, Trem2

Set: MP_ABNORMAL_MACROPHAGE_APOPTOSIS
excessive or absent cell death in macrophages
Exact source: MP:0011073
